Organism: Rattus norvegicus
Source: Gene Ontology annotations
Aspect: biological process
Evidence codes: IMP mutant phenotype

Genes annotated directly (1):
- Pgr (progesterone receptor): involved in, IMP PMID:19208546

GO term: negative regulation of granulosa cell apoptotic process
Any process that stops, prevents or reduces the frequency, rate or extent of granulosa cell apoptotic process.
Identifier: GO:1904709
Synonyms: down regulation of granulosa cell apoptotic process; down regulation of granulosa cell of ovary apoptotic process; down-regulation of granulosa cell apoptotic process; down-regulation of granulosa cell of ovary apoptotic process; downregulation of granulosa cell apoptotic process; downregulation of granulosa cell of ovary apoptotic process
Parent terms: is a negative regulation of epithelial cell apoptotic process; is a regulation of granulosa cell apoptotic process
Regulates: negatively regulates granulosa cell apoptotic process
